Organism: Homo sapiens
Source: GenCC gene-disease validity submissions

Genes (1):
- PIK3C2A (phosphatidylinositol-4-phosphate 3-kinase catalytic subunit type 2 alpha): strong (autosomal recessive, Labcorp Genetics (formerly Invitae)) PMID:31034465; supportive (autosomal recessive, Orphanet) PMID:31034465; strong (autosomal recessive, PanelApp Australia) PMID:31034465

Disease: oculocerebrodental syndrome
Identifier: MONDO:0034145
